Organism: Caenorhabditis elegans
Source: WormEnrichr library GO Biological Process AutoRIF
Set type: genes linked to the term through PubMed papers that mention both

Genes (55):
- acs-20 (long-chain-fatty-acid--CoA ligase)
- age-1 (Phosphatidylinositol 3-kinase age-1)
- asm-3 (Putative sphingomyelin phosphodiesterase asm-3;Sphingomyelin phosphodiesterase)
- atfs-1 (Stress activated transcription factor atfs-1)
- C30H6.8 (protein-disulfide reductase)
- cccp-1 (CARD domain-containing protein)
- ccz-1 (Vacuolar fusion protein CCZ1 homolog)
- cdc-42 (Cell division control protein 42 homolog)
- ced-1 (Cell death abnormality protein 1)
- ced-2 (Cell death abnormality protein 2;SH3 domain-containing protein)
- ced-4 (Cell death protein 4)
- ced-5 (Dedicator of cytokinesis protein 1)
- ceh-34 (Homeobox protein ceh-34)
- chup-1 (Cholesterol uptake protein 1)
- cil-7 (CILiary localization)
- cpl-1 (Cathepsin L-like)
- cyp-23A1 (CYtochrome P450 family)
- daf-12 (Nuclear hormone receptor HR3;Nuclear hormone receptor family member daf-12)
- daf-16 (Forkhead box protein O)
- daf-2 (Insulin-like receptor subunit beta;Protein kinase domain-containing protein;receptor protein-tyrosine kinase)
- dys-1 (Dystrophin;Dystrophin-1)
- egl-3 (Neuroendocrine convertase 2)
- ehbp-1 (EH domain-binding protein 1)
- ehs-1 (Eps15 (endocytosis protein) Homologous Sequence)
- eya-1 (Protein phosphatase eya-1)
- fath-1 (Fatty acid 2-hydroxylase)
- flcn-1 (Folliculin;Folliculin DENN domain-containing protein;UDENN FLCN/SMCR8-type domain-containing protein)
- ftn-1 (Ferritin)
- glod-4 (Glyoxalase 1)
- hsp-16.2 (Heat shock protein hsp-16.2;SHSP domain-containing protein)
- K07C5.2 (NADP-dependent oxidoreductase domain-containing protein)
- mdt-28 (Coiled-coil domain-containing protein mdt-28)
- nduf-7 (putative NADH dehydrogenase)
- par-6 (Partitioning defective protein 6)
- pkc-3 (Protein kinase C-like 3)
- pqm-1 (Zinc finger transcription factor pqm-1)
- rab-10 (Ras-related protein Rab-10)
- rab-35 (Ras-related protein Rab-35)
- rab-5 (small monomeric GTPase)
- rme-1 (Dynamin-type G domain-containing protein)
- rme-4 (UDENN domain-containing protein)
- sdpn-1 (SH3 domain-containing protein)
- sgk-1 (Serine/threonine-protein kinase sgk-1)
- skn-1 (BZIP domain-containing protein;Protein skinhead-1)
- slo-1 (BK channel;Calcium-activated potassium channel slo-1)
- snx-3 (Sorting nexin-3)
- tbc-10 (Rab-GAP TBC domain-containing protein)
- tgn-38 (Trans-Golgi network integral membrane protein 2)
- toca-1 (Transducer of Cdc42-dependent actin assembly protein 1 homolog)
- toca-2 (Transducer of Cdc42-dependent actin assembly protein 2 homolog)
- trx-3 (protein-disulfide reductase)
- unc-68 (Ryanodine receptor)
- vit-2 (Vitellogenin-2)
- wht-6 (ABC transporter domain-containing protein)
- wve-1 (WH2 domain-containing protein;Wiskott-Aldrich syndrome protein family member)

Set: lipid transport (GO:0006869)
